Organism: Homo sapiens
Source: DisGeNET, all sources
Class: Mental or Behavioral Dysfunction

Score below 0.1, mostly text-mined (14):
MAOA, BDNF, AVPR1A, COMT, FLT4, HTR1B, HTR2A, NOS1, PRL, PTGER1, SPN, TPH1, PKD2L1, BAG3

Disease: Impulsive aggression
UMLS: C0858853
